Gene list: Memory B cell - Lymph Node
Species: Homo sapiens
Database: Enrichr library HuBMAP ASCTplusB augmented 2022
Set type: marker genes of a cell type
Resource: https://hubmapconsortium.github.io/ccf-asct-reporter/

Genes (104):
- TRAC (T cell receptor alpha constant)
- AICDA (activation induced cytidine deaminase)
- DNAJC5B (DnaJ heat shock protein family (Hsp40) member C5 beta)
- KLHL14 (kelch like family member 14)
- CD1C (CD1c molecule)
- TNFRSF17 (TNF receptor superfamily member 17)
- STAP1 (signal transducing adaptor family member 1)
- PLEK (pleckstrin)
- FCRL3 (Fc receptor like 3)
- TAGAP (T cell activation RhoGTPase activating protein)
- CD27 (CD27 molecule)
- RUBCNL (rubicon like autophagy enhancer)
- CLECL1 (C-type lectin like 1)
- ABCB4 (ATP binding cassette subfamily B member 4)
- ITGA4 (integrin subunit alpha 4)
- LY86 (lymphocyte antigen 86)
- RP11-404F10.6
- BIRC3 (baculoviral IAP repeat containing 3)
- SASH3 (SAM and SH3 domain containing 3)
- CD180 (CD180 molecule)
- LRRC18 (leucine rich repeat containing 18)
- CXCR4 (C-X-C motif chemokine receptor 4)
- IKZF1 (IKAROS family zinc finger 1)
- FCGR2B (Fc gamma receptor IIb)
- TLR10 (toll like receptor 10)
- HLA-DOB (major histocompatibility complex, class II, DO beta)
- CD19 (CD19 molecule)
- IL10RA (interleukin 10 receptor subunit alpha)
- IGHD (immunoglobulin heavy constant delta)
- DOCK2 (dedicator of cytokinesis 2)
- WDFY4 (WDFY family member 4)
- PRAMENP (PRAME N-terminal like, pseudogene)
- FCRL4 (Fc receptor like 4)
- FCER2 (Fc epsilon receptor II)
- TLR7 (toll like receptor 7)
- CTSS (cathepsin S)
- NCF1C (neutrophil cytosolic factor 1C (pseudogene))
- VPREB3 (V-set pre-B cell surrogate light chain 3)
- TNFRSF13B (TNF receptor superfamily member 13B)
- FCRL2 (Fc receptor like 2)
- BTBD6P1 (BTB domain containing 6 pseudogene 1)
- CD40 (CD40 molecule)
- SERPINA9 (serpin family A member 9)
- PIK3CG (phosphatidylinositol-4,5-bisphosphate 3-kinase catalytic subunit gamma)
- AIM2 (absent in melanoma 2)
- NCF1B (neutrophil cytosolic factor 1B (pseudogene))
- CLEC17A (C-type lectin domain containing 17A)
- CYBB (cytochrome b-245 beta chain)
- RAC2 (Rac family small GTPase 2)
- IGLC6 (immunoglobulin lambda constant 6)
- MFNG (MFNG O-fucosylpeptide 3-beta-N-acetylglucosaminyltransferase)
- MEF2C (myocyte enhancer factor 2C)
- PNOC (prepronociceptin)
- S1PR4 (sphingosine-1-phosphate receptor 4)
- IGHM (immunoglobulin heavy constant mu)
- RP11-876N24.1
- CCR6 (C-C motif chemokine receptor 6)
- CD38 (CD38 molecule)
- NAPSB (napsin B aspartic peptidase (pseudogene))
- APBB1IP (amyloid beta precursor protein binding family B member 1 interacting protein)
- GAPT (GRB2 binding adaptor protein, transmembrane)
- CYTIP (cytohesin 1 interacting protein)
- FCRL1 (Fc receptor like 1)
- SLA (Src like adaptor)
- LAPTM5 (lysosomal protein transmembrane 5)
- BCL2A1 (BCL2 related protein A1)
- BTK (Bruton tyrosine kinase)
- RUNX3 (RUNX family transcription factor 3)
- FCRLA (Fc receptor like A)
- TCL1A (TCL1 family AKT coactivator A)
- NCKAP1L (NCK associated protein 1 like)
- CD84 (CD84 molecule)
- PTPRC (protein tyrosine phosphatase receptor type C)
- IGLC2 (immunoglobulin lambda constant 2)
- IGKV5-2 (immunoglobulin kappa variable 5-2)
- CD79B (CD79b molecule)
- SP140 (SP140 nuclear body protein)
- CD80 (CD80 molecule)
- CD53 (CD53 molecule)
- LTB (lymphotoxin beta)
- ELMO1 (engulfment and cell motility 1)
- CD86 (CD86 molecule)
- RP11-564A8.8
- CD22 (CD22 molecule)
- SIT1 (signaling threshold regulating transmembrane adaptor 1)
- CR2 (complement C3d receptor 2)
- IL2RG (interleukin 2 receptor subunit gamma)
- IRF8 (interferon regulatory factor 8)
- IGHV5-78 (immunoglobulin heavy variable 5-78 (pseudogene))
- CD79A (CD79a molecule)
- ZEB2 (zinc finger E-box binding homeobox 2)
- PAX5 (paired box 5)
- IRAG2 (inositol 1,4,5-triphosphate receptor associated 2)
- CD48 (CD48 molecule)
- MPEG1 (macrophage expressed 1)
- PRKCB (protein kinase C beta)
- MS4A1 (membrane spanning 4-domains A1)
- HNRNPA1P70 (heterogeneous nuclear ribonucleoprotein A1 pseudogene 70)
- HLA-DRA (major histocompatibility complex, class II, DR alpha)
- TLR1 (toll like receptor 1)
- CD74 (CD74 molecule)
- TLR6 (toll like receptor 6)
- EBF1 (EBF transcription factor 1)
- SKAP1 (src kinase associated phosphoprotein 1)
